GO term: nucleate erythrocyte development
Species: Danio rerio
Database: Gene Ontology annotations
Description: The process aimed at the progression of a nucleate erythrocyte over time, from initial commitment of the cell to a specific fate, to the fully functional differentiated cell.
Identifier: GO:0048823
Synonyms: nucleate RBC development; nucleate red blood cell development
Parent terms: is a erythrocyte development; part of nucleate erythrocyte differentiation
Child terms with annotated genes: nucleate erythrocyte maturation (1)
Aspect: biological process
Evidence codes: IBA biological aspect of ancestor; IDA direct assay; IGI genetic interaction; IMP mutant phenotype

Genes annotated directly (10):
- alas2 (5'-aminolevulinate synthase 2): acts upstream of or within, IGI with ZFIN:ZDB-MRPHLNO-210503-1 PMID:32634119
- ddx41 (DEAD-box helicase 41): acts upstream of or within, IMP PMID:33763998
- egln1a (egl-9 family hypoxia inducible factor 1a): acts upstream of or within, IMP PMID:38492922
- egln1b (egl-9 family hypoxia inducible factor 1b): acts upstream of or within, IMP PMID:38492922
- epoa (erythropoietin a): acts upstream of or within, IDA PMID:24869937
- hscb (HscB mitochondrial iron-sulfur cluster cochaperone): acts upstream of or within, IGI with alas2 PMID:32634119; IMP PMID:32634119
- kmt2a (lysine methyltransferase 2A): acts upstream of or within, IMP PMID:21784840
- si:ch1073-75o15.3 (si:ch1073-75o15.3): acts upstream of or within, IMP PMID:33763998
- smim1 (small integral membrane protein 1): acts upstream of or within, IMP PMID:23563608 | involved in, IBA
- tal1 (T-cell acute lymphocytic leukemia 1): acts upstream of or within, IMP PMID:17472439

Further genes annotated to more specific terms (1):
slc40a1
